ZIC3 20872845 ChIP-ChIP MESCs Mouse
Mus musculus, Enrichr library ChEA 2022

Study: PMID:20872845
Set type: target genes near binding peaks of a transcription factor in ChIP experiments
Resource: https://maayanlab.cloud/chea3/

Genes (259):
Vegfc, Fgf23, Slit1, Ankrd10, Ror1, Atp1b2, Kctd12, Commd3, Il17d, Lhx1, Sema6a, Vim, Chd1, Cul2, Rnf126, Rtn4rl1, Cd37, Spred1, Dnajb6, Mxi1, Lta, Lrrc1, Stk35, Asxl1, Snapc5,
Igf2bp1, Fbxl15, Grpel2, Cd38, Lmx1b, Frmd6, Ccdc38, Lrrn2, Gnpnat1, Triobp, Pdgfc, Rragc, Lrrtm3, Thpo, Epb41l4a, Fbxo5, Pycr1, Dennd2c, Ninj1, Grm8, Ralgps2, Timp4, Pou5f1, Tagln3, Fzd8,
Pdlim1, Rap2a, Ppp1r10, Cd47, Isl1, Sox2, Rgl2, Rbm14, Cep70, Dll1, Zcrb1, Usp19, Smarcd1, Porcn, Itga9, Prdm4, Alg14, Arpp21, Upp1, Mllt6, Nherf1, Acp6, Anxa11, Slc7a7, Bambi,
Frs2, Chi3l1, Sall2, Pax9, Rax, Klf6, Neurog3, Twsg1, Zfp91, Lama1, Ddit4, Dlat, Ehmt2, Sdc1, Ubl3, G6pc2, Galnt12, Zbtb1, Ddah2, Fcho2, Pitx1, Chst2, Max, Il17rd, Itga1,
Tcea1, Mmp25, Xrn2, Hs6st2, Cd248, Tpd52, Phf10, Ndel1, Kif23, Fgf5, Ggnbp2, Hcn1, Grb2, Cacna2d1, Pcbp4, Etv5, Mnt, Hoxb13, Cltb, Wiz, Rbbp7, Nodal, Liph, Ogt, Ddx25,
Rif1, Ptch1, Rps10, Ldhb, Foxd4, Cst3, Trim25, Reep5, Slc43a2, Uhrf2, Fgfbp1, Lsm2, Agpat5, Smad6, Jarid2, Hes7, Cd109, Pigt, Samd4b, Pdpn, Rtn4, Slc17a5, Tgfbr3, Itm2a, Tmem132e,
Pef1, Rmnd5b, Thbs2, Socs2, Spry2, Emb, Klf9, Pdcd2, Sf3a1, Gad2, Daxx, Colec12, Klf2, Slc26a9, Stc2, Gatad2a, Cidea, Cga, Plk3, Arl6ip1, Ube2d1, St6galnac2, Hesx1, Slc27a2, Phc1,
Aqp11, Eif4b, Nid2, Ppp1r1a, Otop1, Casq2, Wsb2, Btn2a2, Zfp57, Ppia, Slc5a1, Slco4c1, Snurf, Tdrd3, Mbtps2, Tbx21, Mcl1, Frzb, Zfp36l1, Faim, Actn1, Sqstm1, Rerg, Enpp3, Galnt1,
Slc39a14, Lpp, Pde9a, Grsf1, Clybl, Tle4, Jmjd4, Dmtn, Basp1, Irf1, Pelo, Slc16a9, Ephx2, Ccpg1, Wif1, Stmn1, Tfrc, Rnf182, Cuedc1, Syne1, Il6st, Trh, Map4k4, Sms, Txnip,
Socs1, Rdx, Usp29, Pax6, Dgka, Kctd3, Fbxo32, Irgm1, Agtrap, Cort, Slc6a7, Aebp2, Nkx2-2, Dag1, Hlf, Sall4, Tapbp, Hexb, Hivep2, Dpf3, Vrk1, P2rx5, Dkk1, Pdha1, Rhpn2,
Gja1, Jup, Mov10, Slc26a8, Slc7a3, Mycn, Vti1a, Smarce1, Nostrin
